Organism: Homo sapiens
Source: ChEA3 tissue library, other lower GI
Content: genes co-expressed with the factor in samples of this tissue

Co-expressed genes (300):
FBLN7, SNRNP40, EBF4, AOPEP, ISLR, HHIPL1, NCDN, PLPP1, OLFML1, FBXO17, PCDHGC3, LOXL3, EFEMP2, SHISA4, OLFML3, CASP2, BTBD19, GYPC, SYNGR1, BLMH, EFS, RAB3IL1, NXN, RAMP1, EIF3F,
GPR161, CDK4, DPP6, GPX7, SMYD5, KIF26A, POLR3D, NAB2, XXYLT1, TGFB1I1, RAB34, SAMD14, SIMC1, SDK1, HOXD11, MEIS1, TLE4, CTSC, STMN3, MAMSTR, TAFA5, NRSN2, NLE1, WNT4, XPO5,
SARDH, CDC42EP1, PHYHIP, HAAO, FHL3, NLGN3, CPZ, MEIS3, LDB2, EMP3, GAL3ST4, LINC02572, STRA6, EFNB3, C1QTNF4, APBB1, MARVELD1, EVC2, FKBP7, TPST1, COPZ2, ROR1, GLIPR2, CENPO, CD248,
ARHGAP10, RTN2, LY6E, KCTD17, ADRA2C, WNT2, CNPY4, A1BG, PIP4K2B, ADISSP, CNOT4, RFTN1, BCAS3, ATP1B2, DTX1, PLAC9, RARRES2, AR, TSPAN5, DCP1B, BOD1, MAD2L2, ZNF423, PRICKLE1, PTH1R,
RAB7B, USP39, GAMT, F10, GCK, CNRIP1, BMP1, GJC2, ZNF618, FGD1, CDIP1, CPQ, FJX1, CRMP1, NACAD, MAGEH1, NDN, BRF2, RBP1, CCDC71, VSTM4, HOXA10, ASH2L, RP11-553P9.1, RTL5,
HEATR6, LRRC20, PRSS21, PDE4A, SYT1, MRGPRF, C1QTNF6, OSR2, APOD, GPX8, LANCL2, ZNF746, P3H3, PAMR1, COX7A1, SMARCD3, SERPINF1, SNCAIP, LMAN2L, EVA1B, FXYD1, CHD8, REM1, TSPAN4, ERI3,
ANKRD13B, MECP2, DLK2, SYDE1, NPB, THY1, BYSL, ALDH7A1, SELENOM, CMTM3, CCDC28B, SHMT2, SRRM3, AVEN, HIC1, GPC1, ALDH1A2, CLIP3, OSBPL5, ZSCAN23, NBEAL1, SCN5A, PMEPA1, LIMD2, DCTD,
ST3GAL3, MED12, TMEM256-PLSCR3, EBF1, CTSF, SNHG32, SLC2A8, TMEM119, PDLIM4, TSPAN9, ECM1, HMG20A, PTN, CDKN2C, BCORL1, RPL7P36, TSHZ3, CLEC11A, TBX2, NRM, PCOLCE, KCND1, PRAF2, MMP17, AEBP1,
SF3B3, DYM, DROSHA, ST6GALNAC4, ZC4H2, C1QTNF5, TEAD2, PCBP3, TRO, IFFO1, CSDC2, GLG1, KCNK4, AARS1, CAVIN3, GSTM5, MAGED2, PYROXD2, CYP21A2, CHST14, AC027612.6, ELK1, AP2A1, PCBP4, NEFM,
SF3A3, IGFBP6, OAF, PDLIM2, NPR2, HSPA12B, CRABP2, NRIP2, METTL21AP1, PEMT, NFATC4, RNF216, ART5, IFT52, POMC, MFAP2, KDM5B, MAP7D3, RP11-192C21.1, SOBP, FOXL2, CCNJL, MXRA8, SCARA3, HAND2,
FXYD5, TWIST2, FOXS1, ADAMTS10, BMERB1, DHX8, KLHL22, CORO2B, DUSP15, UCHL1, RP11-231P20.6, MAGED4B, SMYD3, GPR153, IFI27L2, PCDHGC4, GALK1, ELFN1, SPON2, AL358113.1, THG1L, GINS2, METAP1D, DNAJC18, MFGE8,
TCF7L2, PTGDS, FAHD2B, PRPH2, DLL3, TUBA3E, RARG, SNAPC2, EPHB6, RTL8C, GLI1, PPP1R14A, POFUT3, ADAMTS7, SERPINH1, TBL1X, TGIF2, AVPI1, HPSE2, RPS8, CCDC136, NUMBL, CENPP, PIANP, NRXN2

Transcription factor: ZNF346 (zinc finger protein 346)
